GOBP_CENTRAL_NERVOUS_SYSTEM_MYELIN_FORMATION
Mus musculus, MSigDB 2026.2.Mm, GO biological process

central nervous system myelin formation

Exact source: GO:0032289

Members (8):
Cntn1 Abca2 Tlr2 Mios Ercc2 Mag Ckap5 Tenm4
